Organism: Mus musculus
Source: Mouse Genome Informatics, Mammalian Phenotype annotations of single-gene genotypes

Genes whose perturbation gives this phenotype (23):
- Aldh2 (aldehyde dehydrogenase 2, mitochondrial): Aldh2<tm1.1Mak>/Aldh2<tm1.1Mak> PMID:26150517
- Brca2 (breast cancer 2, early onset): Brca2<tm1Hst>/Brca2<tm1Hst> PMID:12619154
- Bub1 (BUB1, mitotic checkpoint serine/threonine kinase): Bub1<tm1.1Jvd>/Bub1<tm2Jvd> PMID:17938250; Bub1<tm2Jvd>/Bub1<tm2Jvd> PMID:17938250
- Bub1b (BUB1B, mitotic checkpoint serine/threonine kinase): Bub1b<tm1.1Jvd>/Bub1b<+> PMID:31738183; Bub1b<tm3.1Jvd>/Bub1b<+> PMID:31738183
- Clspn (claspin): Clspn<tm1(KOMP)Vlcg>/Clspn<+> PMID:36240068
- Dclre1a (DNA cross-link repair 1A): Dclre1a<tm1Rleg>/Dclre1a<tm1Rleg> PMID:16260620; Dclre1a<tm1Rleg>/Dclre1a<+> PMID:16260620
- Egr1 (early growth response 1): Egr1<tm1Jmi>/Egr1<tm1Jmi> PMID:15958557
- Ercc2 (excision repair cross-complementing rodent repair deficiency, complementation group 2): Ercc2<tm3Jhjh>/Ercc2<tm3Jhjh> PMID:16904611
- Foxo3 (forkhead box O3): Foxo3<tm1.1Rdp>/Foxo3<tm1.1Rdp> PMID:17254969
- Gt(ROSA)26Sor (gene trap ROSA 26, Philippe Soriano): Gt(ROSA)26Sor<tm1.1(Loxl2)Acan>/Gt(ROSA)26Sor<tm1.1(Loxl2)Acan> PMID:25759215
- Ifng (interferon gamma): Ifng<tm1Ts>/Ifng<tm1Ts> PMID:12093877; Ifng<tm1Ts>/Ifng<tm1Ts> PMID:9653090
- Il22ra2 (interleukin 22 receptor, alpha 2): Il22ra2<tm2Vlcg>/Il22ra2<tm2Vlcg> PMID:23075849
- Klf10 (Kruppel-like transcription factor 10): Klf10<tm1Wkle>/Klf10<tm1Wkle> PMID:22349513
- Lox (lysyl oxidase): Lox<tm1.1Khki>/Lox<tm1.1Khki> PMID:29579155
- Mcm3 (minichromosome maintenance complex component 3): Mcm3<tm1.1Geno>/Mcm3<+> PMID:26456157; Mcm3<tm1.2Geno>/Mcm3<+> PMID:26456157
- Mir203 (microRNA 203): Mir203<tm1.2Yir>/Mir203<tm1.2Yir> PMID:26203562
- Nbn (nibrin): Nbn<tm1Zqw>/Nbn<+> PMID:14612522
- Pcsk6 (proprotein convertase subtilisin/kexin type 6): Pcsk6<tm1Rob>/Pcsk6<tm1Rob> PMID:21183657
- Prf1 (perforin 1 (pore forming protein)): Prf1<tm1Sdz>/Prf1<tm1Sdz> PMID:12093877
- Ranbp2 (RAN binding protein 2): Ranbp2<tm1Jvd>/Ranbp2<tm1.1Jvd> PMID:18394993; Ranbp2<tm1Jvd>/Ranbp2<tm1Jvd> PMID:18394993
- Rasal2 (RAS protein activator like 2): Rasal2<Gt(463C12)Cmhd>/Rasal2<Gt(463C12)Cmhd> PMID:24029233
- Tnfaip8l3 (tumor necrosis factor, alpha-induced protein 8-like 3): Tnfaip8l3<tm1a(KOMP)Mbp>/Tnfaip8l3<tm1a(KOMP)Mbp> PMID:25242044
- Trp53 (transformation related protein 53): Trp53<tm1.1Brn>/Trp53<tm1.1Brn> PMID:11694875; Trp53<tm1Tyj>/Trp53<tm1.1Umol> PMID:23538418; Trp53<tm1.1Umol>/Trp53<tm1.1Umol> PMID:23538418

Phenotype: decreased tumor latency
earlier onset of tumor occurrence than expected
Identifier: MP:0010308
Synonyms: accelerated tumor appearance; accelerated tumour appearance; decreased tumour latency
Parent terms: is a abnormal tumor latency
